# Buratti-Harel syndrome

Organism: Homo sapiens
Source: GenCC gene-disease validity submissions

Genes (1):
- SIAH1 (siah E3 ubiquitin protein ligase 1): strong (autosomal dominant, Labcorp Genetics (formerly Invitae)) PMID:28191890 PMID:28600779; strong (autosomal dominant, PanelApp Australia) PMID:32430360; strong (autosomal dominant, G2P) PMID:32430360

Identifier: MONDO:0859144
